Organism: Macaca mulatta
Source: Gene Ontology annotations
Aspect: biological process
Evidence codes: IEA electronic annotation

Genes annotated directly (1):
- SLC41A2 (solute carrier family 41 member 2): involved in, IEA

Further genes annotated to more specific terms (1):
- SLC11A2 (solute carrier family 11 member 2)

GO term: nickel cation transport
The directed movement of nickel (Ni) cations into, out of or within a cell, or between cells, by means of some agent such as a transporter or pore.
Identifier: GO:0015675
Parent terms: is a transition metal ion transport
Child terms with annotated genes: nickel cation transmembrane transport (1)
